Organism: Mus musculus
Source: singleCellBase
Tissue: Kidney

Markers, PMID 32571916 (2):
Lrp2, Slc16a9

Cell type: S3 segment of proximal tubule, Kidney
Papers: Cell profiling of mouse acute kidney injury reveals conserved cellular responses to injury
